Organism: Homo sapiens
Source: Enrichr library GWAS Catalog 2025
Set type: genes mapped to variants associated with a trait
Resource: https://www.ebi.ac.uk/gwas

Genes (23):
MYO16 SGIP1 LCA5 CNN1 ECSIT ZNF653 CEP112 APOH PELO ODAD3 ELAVL3 MACROD2 DYNLRB2 MICAL3 PDE1C DSTN TANK COL23A1 CACNA1E KHDRBS2 PRKCSH SESTD1 EVA1A

Gene set: PRESENCE OF ANTIPHOSPHOLIPID ANTIBODIES
